Protein Kinase C in Diabetic Microangiopathy
Homo sapiens, Enrichr library Elsevier Pathway Collection

Set type: genes taking part in a curated pathway
Resource: http://www.transgene.ru/disease-pathways/

Genes (14):
AKT1, ATF2, EDN1, FN1, JUN, MAP2K1, MAP2K2, MAPK1, MAPK3, NFKBIA, PRKCB, PRKCD, RAF1, TGFB1
